# senile cataract

Organism: Mus musculus
Source: Rat Genome Database disease ontology annotations
Evidence codes: IMP mutant phenotype; ISO sequence orthology

A cataract that is characterized by thickening and loss of transparency of the lens with age progression, caused by a multifactorial etiology related to aging.

Genes annotated directly (18):
- Mt2 (metallothionein 2): ISO PMID:9804143
- Gstp1 (glutathione S-transferase, pi 1): susceptibility, ISO PMID:10892871
- Gstt1 (glutathione S-transferase, theta 1): ISO PMID:22446016
- Gpx1 (glutathione peroxidase 1): IMP PMID:16129095
- Cdkn1b (cyclin dependent kinase inhibitor 1B): ISO PMID:21501079
- Gstm1 (glutathione S-transferase, mu 1): ISO PMID:22446016
- Nat2 (N-acetyltransferase 2 (arylamine N-acetyltransferase)): ISO PMID:16251120
- Atm (ataxia telangiectasia mutated): susceptibility, ISO PMID:29156695
- Ghr (growth hormone receptor): IMP PMID:16129095
- Wrn (Werner syndrome RecQ like helicase): ISO PMID:23334603 | susceptibility, ISO PMID:23334603
- Hspa1b (heat shock protein family A (Hsp70) member 1B): susceptibility, ISO PMID:23666708
- Cat (catalase): ISO PMID:23781296 | treatment, ISO PMID:16129095
- Gsr (glutathione reductase): ISO PMID:12518238
- Ogg1 (8-oxoguanine DNA-glycosylase 1): susceptibility, ISO PMID:24868140
- Xrcc1 (X-ray repair complementing 1): susceptibility, ISO PMID:21599457
- Ercc2 (excision repair cross-complementing rodent repair deficiency, complementation group 2): susceptibility, ISO PMID:24868140
- Sirt1 (sirtuin 1): ISO PMID:21501079
- Rag1 (recombination activating 1): ISO from ClinVar PMID:11133745

Shown not to apply (2):
- Ercc2 : no association, ISO PMID:21599457
- Wrn : no association, ISO PMID:20808731

Further genes annotated to more specific terms (1):
Fto

Identifier: DOID:9669
Synonyms: age-related cataract
Parent terms: is a cataract; is a Diseases of the Aged
Child terms with annotated genes: nuclear senile cataract (1)
